# Dentatorubral-Pallidoluysian Atrophy

Organism: Homo sapiens
Source: DisGeNET, all sources
Class: Disease or Syndrome

Score 0.3 or more (17):
ATN1, PRNP, AFG3L2, CHD2, KCNC1, NEU1, SERPINI1, TSC1, EPM2A, GOSR2, CERS1, SACS, CLN6, PRDM8, TBC1D24, LMNB2, NHLRC1

Score 0.1 to 0.3 (8):
- ALB (albumin)
- CACNA1A (calcium voltage-gated channel subunit alpha1 A)
- LY6E (lymphocyte antigen 6 family member E)
- ATXN3 (ataxin 3)
- ATXN1 (ataxin 1)
- ATXN2 (ataxin 2)
- ATXN7 (ataxin 7)
- TBP (TATA-box binding protein)

Score below 0.1, mostly text-mined (70):
AR, PPP2R2B, TLR4, TWNK, JPH3, FXN, HTT, ATXN8OS, TNF, CASP3, CST3, EDN1, IL18, DDI2, SPTBN2, ADM, ADORA1, XIAP, BCL2, TNFRSF8, CDKN2A, CREBBP, CRP, EZH2, FABP1,
FGF14, FMR1, AFF2, FUS, GAPDH, HIF1A, HMOX1, IGHE, IL6, ITPR1, LCN2, NBR1, CD99, MPO, NAGLU, SERPINE1, PDYN, POU5F1, PRKCG, MAPK3, PTHLH, RANGAP1, RELA, SCN7A, SNCA,
SYT1, TAF4, TK2, TYR, SUMO1, VWF, RIPK2, NES, ATXN10, PLEKHG4, HAVCR1, NBAS, HDL3, GORASP1, WNK1, SLCO6A1, BEAN1, GSTK1, POU5F1P3, POU5F1P4

UMLS: C0751781
